FAM169A
Homo sapiens, miEAA, miRTarBase mature

microRNAs (10):
hsa-miR-3133, hsa-miR-32-3p, hsa-miR-3529-3p, hsa-miR-488-3p, hsa-miR-548ac, hsa-miR-548bb-3p, hsa-miR-548d-3p, hsa-miR-548h-3p, hsa-miR-548z, hsa-miR-5585-3p
